Cbfb (core binding factor beta) (part 2 of 3)
Mus musculus, TFLink, small- and large-scale evidence

Targets, continued:
Gm43738, Gm44503, Gm49342, Gm49486, Gm5148, Gm527, Gm5444, Gm5447, Gm5464, Gm5468, Gm5617, Gm6034, Gm6658, Gm7008, Gm8113, Gm826, Gm8369, Gm973, Gm9776, Gm9903, Gm9945, Gm9949, Gm9958, Gmcl1, Gmds,
Gmeb1, Gmeb2, Gmfb, Gmfg, Gmip, Gmnn, Gmppa, Gmppb, Gmpr2, Gna11, Gna12, Gna13, Gna15, Gnai2, Gnai3, Gnas, Gnaz, Gnb1, Gnb1l, Gnb2, Gnb4, Gne, Gng10, Gng12, Gng2,
Gng5, Gngt2, Gnl1, Gnl3, Gnl3l, Gnpat, Gnpda2, Gnpnat1, Gnptab, Gnptg, Golga1, Golga2, Golga3, Golga4, Golga5, Golga7, Golgb1, Golim4, Golm1, Golm2, Golph3, Golph3l, Golt1b, Gon7, Gopc,
Gorab, Gorasp1, Gorasp2, Gosr1, Gosr2, Got1, Got2, Gpaa1, Gpam, Gpank1, Gpat3, Gpatch1, Gpatch11, Gpatch2, Gpatch2l, Gpatch3, Gpatch4, Gpatch8, Gpbp1, Gpbp1l1, Gpc1, Gpc2, Gpc5, Gpcpd1, Gpd1l,
Gpd2, Gphr, Gpi1, Gpkow, Gpn1, Gpn2, Gpn3, Gpnmb, Gpr107, Gpr108, Gpr132, Gpr137, Gpr137c, Gpr146, Gpr15, Gpr155, Gpr160, Gpr171, Gpr174, Gpr176, Gpr18, Gpr180, Gpr183, Gpr19, Gpr3,
Gpr34, Gpr65, Gpr68, Gpr83, Gprasp1, Gprasp3, Gprc5b, Gprc5c, Gprin3, Gps1, Gps2, Gpsm1, Gpsm2, Gpsm3, Gpt2, Gpx1, Gpx4, Gpx7, Gramd1a, Gramd1b, Gramd2b, Gramd4, Grap, Grb2, Grcc10,
Grhl1, Grhl3, Grhpr, Gria3, Grik2, Grik5, Grin1, Grin2c, Grina, Gripap1, Grk2, Grk3, Grk4, Grm4, Grn, Grpel1, Grpel2, Grsf1, Grwd1, Gsap, Gsdmd, Gsdme, Gse1, Gsk3a, Gsk3b,
Gskip, Gsn, Gspt1, Gsr, Gss, Gstcd, Gstk1, Gstm1, Gstm4, Gsto1, Gsto2, Gstp3, Gstz1, Gtf2a1, Gtf2a2, Gtf2b, Gtf2e1, Gtf2e2, Gtf2f1, Gtf2f2, Gtf2h1, Gtf2h2, Gtf2h3, Gtf2h4, Gtf2h5,
Gtf2i, Gtf2ird1, Gtf2ird2, Gtf3a, Gtf3c1, Gtf3c2, Gtf3c3, Gtf3c4, Gtf3c5, Gtf3c6, Gtpbp1, Gtpbp10, Gtpbp2, Gtpbp3, Gtpbp4, Gtpbp6, Gtse1, Gucd1, Gucy1a1, Guf1, Guk1, Gxylt1, Gyg1, Gypa, Gypc,
Gys1, Gzf1, Gzma, Gzmb, Gzmc, Gzmk, H13, H1f0, H1f2, H1f4, H2-D1, H2-DMb2, H2-K1, H2-Ob, H2-Q4, H2-Q6, H2-Q7, H2-T10, H2-T22, H2-T23, H2-T24, H2-T5, H2ac11, H2ac12, H2ac13,
H2ac15, H2ac18, H2ac20, H2ac21, H2ac22, H2ac23, H2ac4, H2ac6, H2ac7, H2ac8, H2ax, H2az1, H2az2, H2bc12, H2bc18, H2bc21, H2bc22, H2bc27, H2bc3, H2bc4, H2bc7, H2bc9, H3-3a, H3c1, H3c2,
H4c1, H6pd, Habp4, Hacd2, Hacd3, Hacd4, Hace1, Hacl1, Hacl2, Hadha, Hadhb, Hagh, Haghl, Hap1, Hapln2, Harbi1, Hars1, Hars2, Haspin, Hat1, Haus1, Haus2, Haus3, Haus4, Haus5,
Haus6, Haus7, Haus8, Havcr2, Hbp1, Hbs1l, Hccs, Hcfc1, Hcfc1r1, Hcfc2, Hck, Hcls1, Hcn3, Hcst, Hdac1, Hdac10, Hdac4, Hdac5, Hdac6, Hdac7, Hdac8, Hdc, Hddc3, Hdgf, Hdgfl2,
Hdhd2, Hdhd3, Hdhd5, Hdlbp, Heatr1, Heatr5a, Heatr5b, Heatr6, Hectd1, Hectd2, Hectd3, Heg1, Helb, Helq, Helz, Helz2, Hemgn, Hemk1, Hepacam2, Herc1, Herc2, Herc3, Herc4, Herc6, Herpud1,
Herpud2, Hes1, Hes6, Hexa, Hexb, Hexd, Hexim1, Hexim2, Hey2, Heyl, Hfe, Hgfac, Hgh1, Hgs, Hgsnat, Hhex, Hibadh, Hibch, Hic1, Hic2, Hid1, Hif1a, Hif1an, Hif3a, Higd1a,
Higd2a, Hikeshi, Hilpda, Hinfp, Hint1, Hint2, Hint3, Hip1, Hip1r, Hipk1, Hipk2, Hipk3, Hira, Hirip3, Hist1h2ap, Hivep1, Hivep2, Hivep3, Hjurp, Hk1, Hk2, Hlcs, Hlf, Hltf, Hlx,
Hmbox1, Hmces, Hmcn1, Hmcn2, Hmg20a, Hmg20b, Hmga1, Hmgb1, Hmgb2, Hmgb3, Hmgcl, Hmgcr, Hmgcs1, Hmgn1, Hmgn2, Hmgxb3, Hmgxb4, Hmmr, Hmox2, Hnrnpa0, Hnrnpa1, Hnrnpa2b1, Hnrnpa3, Hnrnpab, Hnrnpc,
Hnrnpd, Hnrnpdl, Hnrnpf, Hnrnph1, Hnrnph3, Hnrnpk, Hnrnpl, Hnrnpll, Hnrnpm, Hnrnpr, Hnrnpu, Hnrnpul1, Hnrnpul2, Homer1, Homer3, Homez, Hook1, Hook2, Hook3, Hopx, Hormad2, Hoxa1, Hoxa10, Hoxa11, Hoxa7,
Hoxa9, Hoxb1, Hoxb3, Hoxc10, Hoxc5, Hoxd9, Hp1bp3, Hpca, Hpcal1, Hpcal4, Hpf1, Hpn, Hprt1, Hps1, Hps3, Hps4, Hps5, Hps6, Hpse, Hras, Hrh1, Hrob, Hs1bp3, Hs2st1, Hs3st1,
Hs3st3b1, Hs6st1, Hsbp1, Hscb, Hsd11b1, Hsd17b10, Hsd17b11, Hsd17b12, Hsd17b4, Hsd17b7, Hsd17b8, Hsdl1, Hsf1, Hsf2, Hsh2d, Hsp90aa1, Hsp90ab1, Hsp90b1, Hspa13, Hspa14, Hspa1b, Hspa2, Hspa4, Hspa4l, Hspa5,
Hspa8, Hspa9, Hspb6, Hspb9, Hspbap1, Hspbp1, Hspd1, Hspe1, Hspg2, Hsph1, Htatsf1, Htra2, Hus1, Huwe1, Hvcn1, Hyal2, Hyal3, Hycc1, Hycc2, Hyi, Hykk, Hyls1, Hyou1, Hypk, Iah1,
Iars1, Iba57, Ibtk, Ica1, Icam1, Icam2, Icam5, Ice1, Ice2, Icmt, Icos, Id2, Id3, Idh1, Idh2, Idh3b, Idh3g, Idi1, Idnk, Ids, Idua, Ier2, Ier3ip1, Ier5, Iffo1,
Iffo2, Ifi204, Ifi206, Ifi209, Ifi211, Ifi213, Ifi27, Ifi27l2a, Ifi35, Ifi47, Ifih1, Ifit1, Ifit1bl1, Ifit1bl2, Ifit3, Ifit3b, Ifitm10, Ifna13, Ifna6, Ifnar1, Ifnar2, Ifng, Ifngr1, Ifngr2, Ifnlr1,
Ifrd1, Ifrd2, Ift122, Ift140, Ift172, Ift20, Ift22, Ift25, Ift27, Ift38, Ift46, Ift52, Ift54, Ift56, Ift57, Ift70a1, Ift70b, Ift74, Ift80, Ift81, Ift88, Igbp1, Igf2r, Igfbp7, Igflr1,
Ighd1-1, Ighj1, Ighmbp2, Ighv1-42, Ighv1-64, Ighv1-67, Ighv1-81, Ighv8-12, Igkc, Igkv1-135, Igkv19-93, Igkv2-109, Igsf11, Igsf8, Igsf9, Igtp, Ik, Ikbip, Ikbkb, Ikbke, Ikbkg, Ikzf2, Ikzf3, Ikzf4, Ikzf5,
Il10rb, Il12rb1, Il12rb2, Il13, Il15ra, Il16, Il17ra, Il17rb, Il17rd, Il18r1, Il18rap, Il1r2, Il1rap, Il1rl2, Il2, Il20rb, Il21r, Il27ra, Il2ra, Il2rb, Il2rg, Il34, Il3ra, Il4ra, Il6ra,
Il6st, Il7, Il7r, Il9r, Ildr1, Ilf2, Ilf3, Ilk, Ilrun, Immp1l, Immp2l, Immt, Imp4, Impa1, Impact, Impdh1, Impdh2, Inafm2, Inca1, Incenp, Inf2, Ing1, Ing2, Ing3, Ing4,
Ing5, Inhca, Inip, Inka1, Ino80, Ino80b, Ino80c, Ino80d, Ino80e, Inpp1, Inpp4a, Inpp4b, Inpp5a, Inpp5d, Inpp5e, Inpp5f, Inpp5k, Inppl1, Insig1, Insig2, Insr, Ints1, Ints10, Ints11, Ints12,
Ints13, Ints14, Ints2, Ints3, Ints4, Ints5, Ints6, Ints6l, Ints7, Ints8, Ints9, Intu, Invs, Ip6k1, Ip6k2, Ipcef1, Ipmk, Ipo11, Ipo13, Ipo4, Ipo5, Ipo7, Ipo8, Ipo9, Ipp,
Ippk, Iqcc, Iqce, Iqcg, Iqch, Iqck, Iqgap1, Iqgap2, Iqgap3, Iqsec1, Iqsec2, Irag1, Irag2, Irak1, Irak1bp1, Irak2, Irak3, Ireb2, Irf1, Irf2, Irf2bp1, Irf2bp2, Irf2bpl, Irf3, Irf4,
Irf5, Irf6, Irf7, Irf8, Irf9, Irgm1, Irgm2, Irgq, Irs2, Isca1, Isca2, Iscu, Isg15, Isg20, Isg20l2, Isoc1, Isoc2a, Ist1, Isy1, Itfg1, Itga2b, Itga4, Itga6, Itga8, Itga9,
Itgal, Itgam, Itgav, Itgb1bp1, Itgb2, Itgb3, Itgb3bp, Itgb4, Itgb5, Itgb7, Itih5, Itk, Itm2b, Itm2c, Itpa, Itpk1, Itpka, Itpkb, Itpkc, Itpr1, Itpr3, Itprid2, Itprip, Itpripl1, Itsn1,
Ivd, Ivns1abp, Izumo4, Jade1, Jade2, Jade3, Jag1, Jagn1, Jak1, Jak2, Jak3, Jakmip1, Jaml, Jarid2, Jdp2, Jkamp, Jmjd1c, Jmjd4, Jmjd6, Jmjd7, Jmjd8, Jmy, Josd1, Josd2, Jpt1,
Jpt2, Jrk, Jrkl, Jtb, Jun, Junb, Kalrn, Kank2, Kank3, Kansl1, Kansl1l, Kansl2, Kansl3, Kantr, Kars1, Kat14, Kat2a, Kat6a, Kat6b, Kat7, Kat8, Katna1, Katnal1, Katnal2, Katnb1,
Katnbl1, Katnip, Kazald1, Kbtbd11, Kbtbd2, Kbtbd3, Kbtbd4, Kbtbd6, Kbtbd7, Kbtbd8, Kcmf1, Kcna2, Kcnab2, Kcnab3, Kcnb1, Kcnh3, Kcnh4, Kcnip2, Kcnj16, Kcnj2, Kcnj8, Kcnk10, Kcnk7, Kcnn4, Kcnq3,
Kcnq5, Kctd10, Kctd11, Kctd12, Kctd13, Kctd14, Kctd18, Kctd2, Kctd20, Kctd3, Kctd5, Kctd6, Kctd7, Kctd9, Kdelr1, Kdelr2, Kdg4, Kdm1a, Kdm1b, Kdm2b, Kdm3a, Kdm3b, Kdm4a, Kdm4b, Kdm4c,
Kdm4d, Kdm5a, Kdm5b, Kdm5c, Kdm6a, Kdm7a, Kdsr, Keap1, Khdc4, Khk, Khnyn, Khsrp, Kiaa0100, Kiaa0895, Kidins220, Kif11, Kif13b, Kif14, Kif15, Kif16b, Kif17, Kif18a, Kif18b, Kif1b, Kif1c,
Kif20a, Kif21b, Kif22, Kif23, Kif24, Kif2a, Kif2c, Kif3a, Kif3b, Kif5b, Kif5c, Kif7, Kif9, Kifap3, Kifbp, Kifc1, Kifc2, Kifc3, Kifc5b, Kin, Kiss1r, Kit, Kiz, Klc1, Klc3,
Klc4, Klf10, Klf11, Klf13, Klf16, Klf2, Klf3, Klf4, Klf5, Klf7, Klf9, Klhdc10, Klhdc2, Klhdc3, Klhdc4, Klhdc8b, Klhdc9, Klhl10, Klhl11, Klhl12, Klhl15, Klhl17, Klhl18, Klhl2, Klhl20,
Klhl21, Klhl22, Klhl24, Klhl25, Klhl26, Klhl28, Klhl35, Klhl36, Klhl42, Klhl6, Klhl7, Klk1b16, Klk8, Klra1, Klra4, Klra5, Klrb1c, Klrd1, Kmo, Kmt2a, Kmt2b, Kmt2d, Kmt2e, Kmt5a, Kmt5b,
Kmt5c, Knl1, Knop1, Kntc1, Kpna2, Kpna3, Kpna4, Kpna6, Kpnb1, Kptn, Krabd3, Kras, Krcc1, Kremen1, Kri1, Krit1, Krr1, Krtcap2, Krtcap3, Ksr1, Ktn1, Kxd1, Kyat1, L1cam, L2hgdh,
L3hypdh, L3mbtl2, L3mbtl3, Lacc1, Lactb, Lactb2, Lad1, Lage3, Lamb3, Lamp1, Lamp2, Lamtor1, Lamtor2, Lamtor3, Lamtor4, Lamtor5, Lancl1, Lap3, Laptm4a, Laptm4b, Laptm5, Large1, Large2, Larp1, Larp1b,
Larp4, Larp4b, Larp7, Lars1, Lars2, Las1l, Lasp1, Lat, Lat2, Lats1, Lats2, Lax1, Lbh, Lbhd1, Lbp, Lbr, Lbx1, Lbx2, Lca5, Lca5l, Lck, Lclat1, Lcmt1, Lcmt2, Lcn6,
Lcor, Lcp1, Lcp2, Ldah, Ldb1, Ldha, Ldhb, Ldhd, Ldlr, Ldlrad3, Ldlrad4, Ldlrap1, Lef1, Lekr1, Lemd2, Lemd3, Leng8, Letm1, Letm2, Letmd1, Lfng, Lgals1, Lgals3bp, Lgals8, Lgals9,
Lgmn, Lgr4, Lgr6, Lhfpl5, Lhpp, Lhx4, Lias, Lif, Lifr, Lig1, Lig3, Lig4, Lilrb4a, Lilrb4b, Lima1, Limd2, Lime1, Limk1, Limk2, Lims1, Lin37, Lin52, Lin54, Lin7c, Lingo1,
Lins1, Lipa, Lipe, Lipk, Lipt1, Litaf, Lix1l, Llgl1, Llgl2, Llph, Lman1, Lman1l, Lman2, Lman2l, Lmbr1, Lmbr1l, Lmbrd1, Lmbrd2, Lmf1, Lmf2, Lmln, Lmna, Lmnb1, Lmnb2, Lmo2,
Lmo4, Lmtk2, Lmtk3, Lnpep, Lnpk, Lnx2, Lonp1, Lonp2, Lpar2, Lpar5, Lpcat3, Lpcat4, Lpgat1, Lpin1, Lpin2, Lpp, Lpxn, Lratd2, Lrba, Lrch1, Lrch3, Lrch4, Lrif1, Lrig1, Lrig2,
Lrp10, Lrp11, Lrp12, Lrp5, Lrp6, Lrp8, Lrpprc, Lrr1, Lrrc1, Lrrc14, Lrrc23, Lrrc24, Lrrc27, Lrrc28, Lrrc32, Lrrc3c, Lrrc40, Lrrc42, Lrrc45, Lrrc46, Lrrc47, Lrrc51, Lrrc56, Lrrc57, Lrrc58,
Lrrc59, Lrrc61, Lrrc63, Lrrc66, Lrrc73, Lrrc75a, Lrrc8a, Lrrc8b, Lrrc8c, Lrrc8d, Lrrcc1, Lrrfip1, Lrrfip2, Lrriq3, Lrrk1, Lrsam1, Lrwd1, Lsg1, Lsm1, Lsm10, Lsm11, Lsm12, Lsm14a, Lsm14b, Lsm2,
Lsm3, Lsm4, Lsm5, Lsm6, Lsm7, Lsm8, Lsmem1, Lsp1, Lsr, Lss, Lta4h, Ltb, Ltb4r1, Ltbp1, Ltbp2, Ltn1, LTO1, Ltv1, Luc7l, Luc7l2, Luc7l3, Luzp1, Ly6a, Ly6e, Ly6g5b,
Ly6g6c, Ly6k, Ly75, Ly9, Lyar, Lyl1, Lypla1, Lypla2, Lyrm1, Lyrm2, Lyrm4, Lyrm7, Lyrm9, Lyset, Lysmd1, Lysmd2, Lysmd3, Lysmd4, Lyst, Lyz1, Lzic, Lztfl1, Lzts2, Lzts3, M6pr,
Macf1, Maco1, Macrod1, Macrod2, Macroh2a1, Mad1l1, Mad2l1, Mad2l1bp, Mad2l2, Madd, Maea, Maf, Maf1, Mafa, Maff, Mafg, Mafk, Mageb3, Maged2, Magi2, Magi3, Magoh, Magohb, Magt1, Maip1,
Mak16, Malsu1, Malt1, Mamdc4, Maml1, Maml3, Mamstr, Man1a, Man1a2, Man1b1, Man1c1, Man2a1, Man2a2, Man2b1, Man2b2, Man2c1, Manba, Manbal, Manea, Maneal, Manf, Map10, Map1a, Map1lc3a, Map1lc3b,
Map1s, Map2k1, Map2k2, Map2k3, Map2k4, Map2k5, Map2k6, Map2k7, Map3k1, Map3k10, Map3k12, Map3k14, Map3k15, Map3k2, Map3k20, Map3k3, Map3k4, Map3k5, Map3k7, Map3k8, Map4, Map4k1, Map4k2, Map4k3, Map4k4,
Map4k5, Map6, Map7d1, Map9, Mapda, Mapk1, Mapk11, Mapk14, Mapk1ip1, Mapk1ip1l, Mapk3, Mapk6, Mapk7, Mapk8, Mapk8ip3, Mapk9, Mapkap1, Mapkapk3, Mapkapk5, Mapkbp1, Mapre1, Mapre2, Mapre3, Marchf1, Marchf2,
Marchf3, Marchf5, Marchf6, Marchf7, Marf1, Mark2, Mark3, Mars1, Mars2, Marveld1, Marveld2, Marveld3, Maskbp3, Mast1, Mast2, Mast3, Mast4, Mastl, Mat2a, Mat2b, Matcap1, Matr3, Mau2, Mavs, Max,
Mbd2, Mbd3, Mbd4, Mbd5, Mbd6, Mbip, Mblac1, Mblac2, Mbnl1, Mbnl2, Mboat1, Mboat2, Mboat7, Mbp, Mbtd1, Mbtps1, Mbtps2, Mc1r, Mcat, Mccc1, Mccc2, Mcee, Mcfd2, Mcl1, Mcm10,
Mcm2, Mcm3, Mcm3ap, Mcm4, Mcm6, Mcm7, Mcm8, Mcmbp, Mcoln1, Mcoln2, Mcph1, Mcrip1, Mcrip2, Mcrs1, Mctp2, Mcts1, Mcu, Mcub, Mcur1, Mdc1, Mdga1, Mdh1, Mdh1b, Mdh2, Mdk,
Mdm2, Mdm4, Mdn1, Mdp1, Me2, Mea1, Meaf6, Meak7, Mecp2, Mecr, Med1, Med10, Med12, Med12l, Med13, Med13l, Med14, Med15, Med16, Med17, Med18, Med19, Med20, Med21, Med22,
Med24, Med25, Med26, Med27, Med28, Med29, Med30, Med31, Med4, Med6, Med7, Med8, Med9, Mef2a, Mef2c, Mef2d, Megf11, Megf8, Megf9, Mei4, Meiob, Meiosin, Meis1, Meis3, Melk,
Memo1, Men1, Mepce, Mertk, Mesd, Mest, Metap1, Metap1d, Metap2, Metrn, Metrnl, Mettl1, Mettl13, Mettl14, Mettl15, Mettl16, Mettl17, Mettl18, Mettl2, Mettl21a, Mettl21c, Mettl22, Mettl23, Mettl25, Mettl25b,
Mettl26, Mettl27, Mettl28, Mettl3, Mettl4, Mettl5, Mettl6, Mettl8, Mettl9, Mex3a, Mex3b, Mex3c, Mex3d, Mfap1a, Mfap1b, Mfap3, Mfap3l, Mff, Mfge8, Mfhas1, Mfn1, Mfn2, Mfng, Mfsd1, Mfsd11,
Mfsd12, Mfsd2a, Mfsd6l, Mfsd8, Mga, Mgarp, Mgat1, Mgat2, Mgat4a, Mgat4b, Mgat5, Mgat5b, Mgme1, Mgmt, Mgrn1, Mgst3, Mia2, Mia3, Mib2, Mical1, Mical2, Micall2, Micos10, Micos13, Micu1,
Micu2, Mid1ip1, Mideas, Midn, Mief1, Mief2, Mien1, Mier1, Mier2, Mier3, Mif4gd, Miga1, Miga2, Miip, Milr1, Mims1, Mims2, Mindy1, Mindy2, Mindy3, Mink1, Minpp1, Mipep, Mipol1, Mis12,
Mis18a, Mis18bp1, Misfa, Misp3, Mitd1, Mitf, Mix23, Mkks, Mkln1, Mknk1, Mknk2, Mkrn1, Mkrn2, Mkrn2os, Mks1, Mlec, Mlf1, Mlf2, Mlh3, Mlkl, Mllt1, Mllt10, Mllt11, Mllt3, Mllt6,
Mlst8, Mlx, Mlxip, Mlycd, Mmaa, Mmab, Mmachc, Mmadhc, Mmd, Mmgt1, Mmgt2, Mmp11, Mmp17, Mmp8, Mmp9, Mms19, Mms22l, Mmut, Mnat1, Mnd1, Mnmip1, Mns1, Mnt, Moap1, Mob1a,
Mob1b, Mob2, Mob3a, Mob3c, Mob4, Mocos, Mocs2, Mocs3, Mogat1, Mogs, Mok, Mon1a, Mon1b, Mon2, Morc2a, Morc3, Morf4l1, Morf4l2, Morn1, Morn3, Mosmo, Mospd1, Mospd3, Mov10, Moxd2,
Mpc1, Mpc2, Mpdu1, Mpg, Mphosph10, Mphosph6, Mphosph8, Mphosph9, Mplkip, Mpnd, Mpp1, Mpp2, Mpp7, Mprip, Mpst, Mpv17l, Mpv17l2, Mpz, Mpzl1, Mpzl3, Mr1, Mre11a, Mrfap1, Mrgbp, Mrgprx1,
Mri1, Mrm1, Mrm2, Mrm3, Mrnip, Mroh1, Mrpl1, Mrpl10, Mrpl11, Mrpl12, Mrpl13, Mrpl14, Mrpl15, Mrpl16, Mrpl17, Mrpl18, Mrpl19, Mrpl2, Mrpl20, Mrpl21, Mrpl22, Mrpl23, Mrpl24, Mrpl27, Mrpl28,
Mrpl3, Mrpl30, Mrpl32, Mrpl33, Mrpl34, Mrpl35, Mrpl36, Mrpl37, Mrpl38, Mrpl39, Mrpl40, Mrpl41, Mrpl42, Mrpl43, Mrpl44, Mrpl45, Mrpl46, Mrpl47, Mrpl48, Mrpl49, Mrpl50, Mrpl51, Mrpl52, Mrpl53, Mrpl55,
Mrpl58, Mrpl9, Mrps10, Mrps11, Mrps12, Mrps14, Mrps15, Mrps16, Mrps17, Mrps18a, Mrps18b, Mrps18c, Mrps2, Mrps21, Mrps22, Mrps23, Mrps24, Mrps26, Mrps27, Mrps30, Mrps31, Mrps33, Mrps34, Mrps35, Mrps5,
Mrps6, Mrps7, Mrps9, Mrrf, Mrs2, Mrtfa, Mrtfb, Mrto4, Ms4a1, Ms4a4a, Ms4a4b, Ms4a4c, Ms4a5, Ms4a7, Msantd2, Msgn1, Msh2, Msh3, Msh5, Msh6, Msi2, Msl1, Msl2, Msl3, Msl3l2,
Msmo1, Msn, Msrb1, Mst1, Msto1, Mt1, Mta2, Mta3, Mtap, Mtbp, Mtch1, Mtch2, Mtdh, Mterf1a, Mterf1b, Mterf2, Mterf3, Mterf4, Mtf1, Mtf2, Mtfmt, Mtfr1, Mtfr1l, Mtg1, Mtg2,
Mthfd1, Mthfd1l, Mthfd2, Mthfd2l, Mthfr, Mthfsd, Mthfsl, Mtif2, Mtif3, Mtln, Mtmr1, Mtmr10, Mtmr12, Mtmr14, Mtmr2, Mtmr3, Mtmr4, Mtmr6, Mtmr9, Mtnap1, Mto1, Mtor, Mtpap, Mtpn, Mtr,
Mtres1, Mtrex, Mtrf1l, Mtrr, Mtss1, Mttp, Mturn, Mtus1, Mtx1, Mtx2, Mtx3, Muc1, Muc17, Mul1, Mus81, Mutyh, Mvb12a, Mvb12b, Mvd, Mvk, Mx1, Mx2, Mxd1, Mxd3, Mxd4,
Mxi1, Myadm, Myb, Mybbp1a, Mybl2, Myc, Mycbp, Mycbp2, Mycl, Mycn, Mydgf, Myef2, Myg1, Myh10, Myh9, Myl10, Myl12a, Myl12b, Myl2, Myl4, Myl6, Myl6b, Mylip, Mylpf, Mynn,
Myo10, Myo18a, Myo19, Myo1b, Myo1c, Myo1d, Myo1f, Myo1g, Myo1h, Myo5a, Myo6, Myo7a, Myo9a, Myo9b, Myorg, Mypop, Myrf, Mysm1, Mzf1, Mzt1, Mzt2, N4bp1, N4bp2, N4bp2l1, N4bp2l2,
N4bp3, Naa10, Naa12, Naa15, Naa16, Naa20, Naa25, Naa30, Naa35, Naa38, Naa40, Naa50, Naa60, Naaa, Nab1, Nab2, Nabp1, Nabp2, Nacc1, Nacc2, Nadk, Nadk2, Nadsyn1, Nae1, Naf1,
Naga, Nagk, Naglu, Naif1, Nampt, Nanos1, Nanp, Nans, Nap1l1, Nap1l3, Nap1l4, Napa, Napepld, Napg, Napsa, Narf, Nars1, Nars2, Nat10, Nat2, Nat8f1, Nat8f4, Nat9, Natd1, Nav1,
Nav2, Naxd, Naxe, Nbas, Nbdy, Nbea, Nbeal1, Nbeal2, Nbr1, Ncald, Ncapd2, Ncapg, Ncapg2, Ncaph, Ncaph2, Ncbp1, Ncbp2, Ncbp2as2, Ncbp3, Nccrp1, Ncdn, Nceh1, Ncf1, Ncf2, Ncf4,
Nck1, Nck2, Nckap1, Nckap1l, Nckap5l, Nckipsd, Ncln, Ncoa2, Ncoa4, Ncoa5, Ncoa7, Ncor2, Ncr1, Ncs1, Ncstn, Ndc1, Ndc80, Nde1, Ndel1, Ndfip1, Ndfip2, Ndor1, Ndrg2, Ndrg3, Ndufa1,
Ndufa10, Ndufa11, Ndufa12, Ndufa13, Ndufa2, Ndufa3, Ndufa5, Ndufa6, Ndufa7, Ndufa9, Ndufab1, Ndufaf1, Ndufaf2, Ndufaf3, Ndufaf4, Ndufaf5, Ndufaf6, Ndufaf7, Ndufaf8, Ndufb10, Ndufb11, Ndufb2, Ndufb3, Ndufb5, Ndufb6,
Ndufb7, Ndufb8, Ndufb9, Ndufc1, Ndufc2, Ndufs1, Ndufs2, Ndufs3, Ndufs4, Ndufs5, Ndufs6, Ndufs7, Ndufs8, Ndufv1, Ndufv2, Ndufv3, Neb, Nebl, Necab3, Necap1, Necap2, Nectin1, Nectin2, Nectin3, Nedd1,
Nedd4, Nedd8, Nedd9, Neil1, Neil2, Neil3, Nek1, Nek11, Nek3, Nek4, Nek6, Nek7, Nek9, Nelfa, Nelfb, Nelfcd, Nelfe, Nemf, Nemp1, Nemp2, Net1, Neu1, Neu3, Neurl1b, Neurl2,
Neurl3, Neurl4, Nf1, Nf2, Nfam1, Nfat5, Nfatc2, Nfatc2ip, Nfatc3, Nfe2l1, Nfe2l2, Nfia, Nfic, Nfil3, Nfix, Nfkb1, Nfkb2, Nfkbia, Nfkbib, Nfkbid, Nfkbie, Nfkbil1, Nfkbiz, Nfrkb, Nfs1,
Nfu1, Nfx1, Nfxl1, Nfyb, Nfyc, Ngdn, Ngly1, Ngrn, Nhej1, Nherf1, Nhlrc1, Nhlrc2, Nhlrc3, Nhp2, Niban2, Niban3, Nicn1, Nif3l1, Nifk, Nim1k, Nin, Ninj1, Ninj2, Ninl, Nip7,
Nipa2, Nipal1, Nipbl, Nipsnap1, Nipsnap2, Nipsnap3b, Nisch, Nit1, Nit2, Nkap, Nkapd1, Nkapl, Nkd1, Nkd2, Nkg7, Nkiras1, Nkiras2, Nkrf, Nktr, Nkx1-2, Nle1, Nlgn2, Nlk, Nlrc3, Nlrp1a,
Nlrp3, Nlrx1, Nmbr, Nmd3, Nme1, Nme2, Nme3, Nme4, Nme5, Nme6, Nme7, Nmi, Nmnat1, Nmnat3, Nmrk1, Nmt1, Nmt2, Nnt, Noa1, Noazfp, Nob1, Noc2l, Noc3l, Noc4l, Nod1,
Nod2, Nol10, Nol11, Nol12, Nol4l, Nol6, Nol7, Nol8, Nol9, Nolc1, Nom1, Nomo1, Nono, Nop10, Nop14, Nop16, Nop2, Nop53, Nop56, Nop58, Nopchap1, Nosip, Notch3, Notch4, Notum,
Nova2, Nox1, Noxo1, Npas2, Npat, Npc1, Npc2, Npcd, Npepl1, Npepps, Nphp1, Nphp3, Nphp4, Nphs2, Nploc4, Npm1, Npm3, Npr1, Nprl2, Nprl3, Nptn, Nr1d1, Nr1d2, Nr1h2, Nr1h3,
Nr2c1, Nr2c2, Nr2f6, Nr3c2, Nr4a1, Nr4a2, Nr4a3, Nr6a1, Nras, Nrbf2, Nrbp1, Nrdc, Nrde2, Nrep, Nrf1, Nrg4, Nrip1, Nrm, Nrp1, Nrp2, Nrros, Nrtn, Nrxn2, Nrxn3, Nsa2,
Nsd2, Nsd3, Nsdhl, Nsf, Nsfl1c, Nsg2, Nsl1, Nsmaf, Nsmce1, Nsmce2, Nsmce3, Nsmce4a, Nsrp1, Nsun2, Nsun4, Nsun5, Nsun6, Nt5c, Nt5c2, Nt5c3, Nt5c3b, Nt5dc3, Nt5e, Nt5m, Ntan1,
Ntaq1, Nthl1, Ntmt1, Ntn1, Ntn3, Ntn4, Ntn5, Ntng2, Ntrk3, Nuak2, Nub1, Nubp1, Nubp2, Nubpl, Nucb1, Nucks1, Nudc, Nudcd2, Nudcd3, Nudt1, Nudt13, Nudt16l1, Nudt17, Nudt18, Nudt19,
Nudt2, Nudt21, Nudt22, Nudt3, Nudt5, Nudt6, Nudt8, Nudt9, Nuf2, Nufip2, Nuggc, Numb, Numbl, Nup107, Nup133, Nup153, Nup155, Nup188, Nup205, Nup210, Nup214, Nup35, Nup37, Nup42, Nup43,
Nup50, Nup54, Nup58, Nup85, Nup93, Nus1, Nusap1, Nutf2, Nvl, Nxf1, Nxn, Nxnl2, Nxpe3, Nxt1, Nxt2, Nyap1, Oard1, Oas1b, Oas1c, Oas3, Oasl1, Oasl2, Oat, Oaz1, Oaz2,
Obi1, Ocel1, Ociad1, Ocrl, Ocstamp, Odad1, Odad3, Odad4, Odc1, Odf2, Odf2l, Odr4, Oga, Ogfod1, Ogfod2, Ogfr, Ogfrl1, Ogg1, Ogt, Oip5, Oit3, Ola1, Olfml2a, Olfml3, Olig3,
Oma1, Onecut3, Opa1, Opa3, Opn3, Oprd1, Optn, Or10a4, Or10aa1, Or10al7, Or11h23, Or12e9, Or12j3, Or4c58, Or5ae2, Or5b104, Or5d41, Or5t9, Or6b6, Or7a39, Orai1, Orai2, Orai3, Orc1, Orc2,
Orc3, Orc4, Orc5, Orc6, Ormdl1, Ormdl2, Ormdl3, Os9, Osbp, Osbpl10, Osbpl11, Osbpl1a, Osbpl2, Osbpl5, Osbpl6, Osbpl7, Osbpl8, Osbpl9, Oser1, Osgep, Osgepl1, Osgin1, Osgin2, Osm, Ost4,
Ostc, Ostf1, Ostm1, Otop2, Otos, Otub1, Otub2, Otud1, Otud3, Otud4, Otud5, Otud6b, Otud7b, Otulin, Otulinl, Ovca2, Oxa1l, Oxct1, Oxld1, Oxnad1, Oxr1, Oxsm, Oxsr1, P2rx1, P2rx3,
P2rx4, P2rx7, P2ry1, P2ry10, P2ry13, P2ry14, P2ry2, P3h1, P3h3, P4ha1, P4ha2, P4hb, P4htm, Pa2g4, Pabir1, Pabpc1, Pabpc1l, Pabpc4, Pabpn1, Pacc1, Pacrgl, Pacs1, Pacs2, Pacsin1, Pacsin2,
Pacsin3, Padi2, Paf1, Pafah1b1, Pafah1b2, Pafah1b3, Pafah2, Pag1, Pagr1a, Pagr1b, Paics, Paip1, Paip2, Pak1, Pak1ip1, Pak2, Pak4, Palb2, Palm, Palm3, Pals1, Pals2, Pam, Pan2, Pan3,
Pank1, Pank2, Pank3, Panx1, Paox, Papln, Papolg, Papss1, Paqr3, Paqr5, Paqr8, Pard3, Pard6a, Pard6b, Parg, Park7, Parl, Parn, Parp10, Parp11, Parp14, Parp2, Parp3, Parp4, Parp6,
Parp8, Parp9, Parpbp, Pars2, Pask, Pate2, Patj, Patl1, Patz1, Pax5, Paxbp1, Paxip1, Paxx, Pbdc1, Pbk, Pbld1, Pbld2, Pbrm1, Pbx1, Pbx2, Pbx3, Pbx4, Pbxip1, Pcbd2, Pcbp1,
Pcbp2, Pcbp3, Pcca, Pccb, Pcdh1, Pcdh7, Pcdha11, Pcdhga1, Pcdhgb5, Pcdhgc4, Pced1a, Pced1b, Pcf11, Pcgf1, Pcgf3, Pcgf5, Pcgf6, Pcid2, Pcif1, Pcm1, Pcmt1, Pcmtd1, Pcmtd2, Pcna, Pcnp,
Pcnx1, Pcnx3, Pcnx4, Pcsk4, Pcsk7, Pctp, Pcx, Pcyox1, Pcyt1a, Pcyt2, Pdap1, Pdcd11, Pdcd2, Pdcd2l, Pdcd4, Pdcd5, Pdcd6, Pdcd6ip, Pdcd7, Pdcl, Pdcl3, Pde10a, Pde11a, Pde12, Pde3b,
Pde4a, Pde4b, Pde4d, Pde4dip, Pde6d, Pde7a, Pde8a, Pdf, Pdgfa, Pdgfc, Pdgfrb, Pdha1, Pdhb, Pdhx, Pdia3, Pdia4, Pdia6, Pdik1l, Pdk1, Pdk2, Pdk3, Pdlim1, Pdlim2, Pdlim4, Pdlim5,
Pdlim7, Pdp1, Pdp2, Pdpk1, Pdpr, Pdrg1, Pds5a, Pds5b, Pdss1, Pdss2, Pdxdc1, Pdxk, Pdxp, Pdzd11, Peak1, Pear1, Pebp1, Pecam1, Pecr, Peds1, Pef1, Peli1, Pelo, Pelp1, Pemt,
Pepd, Pepf, Per1, Per2, Per3, Pes1, Pet100, Pet117, Pex1, Pex10, Pex11a, Pex11b, Pex12, Pex13, Pex14, Pex16, Pex19, Pex3, Pex6, Pex7, Pfas, Pfdn2, Pfdn4, Pfdn5, Pfkfb1,
Pfkfb2, Pfkfb3, Pfkfb4, Pfkm, Pfkp, Pfn1, Pfn2, Pfn4, Pfpl, Pgam1, Pgam5, Pgap1, Pgap2, Pgap3, Pgap6, Pgd, Pgf, Pgghg, Pggt1b, Pgk1, Pgls, Pglyrp1, Pglyrp2, Pgm1, Pgm2,
Pgm2l1, Pgm3, Pgp, Pgpep1, Pgpep1l, Pgrmc1, Pgrmc2, Pgs1, Phactr3, Phactr4, Phax, Phb1, Phb2, Phc2, Phc3, Pheta1, Pheta2, Phf1, Phf10, Phf11a, Phf11b, Phf12, Phf13, Phf14, Phf19,
Phf2, Phf20, Phf20l1, Phf21a, Phf23, Phf3, Phf5a, Phf6, Phf7, Phf8, Phgdh, Phip, Phka2, Phkb, Phkg2, Phlda1, Phldb1, Phldb3, Phlpp1, Phlpp2, Phospho1, Phospho2, Phpt1, Phrf1, Phtf1,
Phtf2, Phxr2, Phykpl, Pi4k2a, Pi4k2b, Pi4ka, Pi4kb, Pianp, Pias1, Pias2, Pias3, Pias4, Picalm, Pick1, Pid1, Pidd1, Pierce2, Piezo1, Pif1, Piga, Pigb, Pigc, Pigf, Pigh, Pigk,
Pigl, Pigm, Pign, Pigo, Pigp, Pigq, Pigs, Pigt, Pigu, Pigv, Pigw, Pigx, Pigyl, Pih1d1, Pih1d2, Pik3ap1, Pik3c2a, Pik3c3, Pik3ca, Pik3cb, Pik3cd, Pik3cg, Pik3ip1, Pik3r1, Pik3r2,
Pik3r3, Pik3r4, Pik3r5, Pik3r6, Pikfyve, Pim2, Pim3, Pimreg, Pin1, Pin4, Pink1, Pinlyp, Pinx1, Pip4k2a, Pip4k2b, Pip4k2c, Pip4p1, Pip5k1a, Pip5k1b, Pip5k1c, Pisd, Pithd1, Pitpna, Pitpnb, Pitpnc1,
Pitpnm1, Pitpnm2, Pitpnm3, Pitrm1, Pitx2, Pitx3, Pja1, Pja2, Pjvk, Pkd1, Pkd2l2, Pkib, Pkig, Pkm, Pkmyt1, Pkn1, Pkn2, Pkn3, Pknox1, Pkp4, Pla2g15, Pla2g2c, Pla2g4a, Pla2g6, Plaa,
Plaat3, Plac8, Plag1, Plagl1, Plagl2, Plaur, Plbd2, Plcb2, Plcb3, Plcb4, Plcg1, Plcl1, Plcl2, Plcxd2, Pld1, Pld2, Pld3, Plec, Plek, Plek2, Plekha1, Plekha2, Plekha3, Plekha4, Plekha5,
Plekha7, Plekha8, Plekhb1, Plekhf2, Plekhg2, Plekhg3, Plekhg5, Plekhh1, Plekhh3, Plekhj1, Plekhm1, Plekhm2, Plekhm3, Plekho1, Plekho2, Plgrkt, Plin3, Plk1, Plk3, Plk4, Plod1, Plod3, Plpbp, Plpp1, Plpp5,
Plpp6, Plrg1, Pls1, Plscr2, Pltp, Plxdc2, Plxna1, Plxna3, Plxnb1, Plxnc1, Plxnd1, Pmaip1, Pmepa1, Pml, Pmm1, Pmm2, Pmpca, Pmpcb, Pms1, Pms2, Pnisr, Pnkd, Pnkp, Pnn, Pno1,
Pnp, Pnpla2, Pnpla7, Pnpla8, Pnpo, Pnpt1, Pnrc1, Pnrc2, Poc1a, Poc1b, Poc5, Podnl1, Podxl, Pofut1, Pofut4, Pogk, Poglut1, Poglut2, Pola2, Polb, Pold1, Pold2, Pold3, Pold4, Poldip2,
Poldip3, Pole2, Pole3, Pole4, Polg, Polg2, Polh, Poli, Polk, Poll, Polm, Poln, Polq, Polr1a, Polr1b, Polr1d, Polr1e, Polr1f, Polr1g, Polr1h, Polr1has, Polr2a, Polr2b, Polr2c, Polr2d,
Polr2e, Polr2f, Polr2g, Polr2h, Polr2i, Polr2j, Polr2k, Polr2l, Polr2m, Polr3a, Polr3b, Polr3c, Polr3d, Polr3e, Polr3f, Polr3g, Polr3gl, Polr3h, Polr3k, Polrmt, Pom121, Pomgnt1, Pomk, Pomp, Pomt1,
Pomt2, Pon2, Pop1, Pop4, Pop5, Pop7, Por, Postn, Pot1a, Pou2af1, Pou2f1, Pou2f2, Pou5f1, Pou6f1, Ppa1, Ppa2, Ppan, Ppara, Ppard, Ppargc1b, Ppat, Ppcdc, Ppcs, Ppdpf, Ppfia1,
Ppfia3, Ppfibp1, Ppfibp2, Pphln1, Ppia, Ppib, Ppic, Ppid, Ppie, Ppif, Ppig, Ppih, Ppil1, Ppil2, Ppil3, Ppil4, Ppil6, Ppip5k1, Ppm1a, Ppm1b, Ppm1d, Ppm1e, Ppm1f, Ppm1g, Ppm1h,
Ppm1j, Ppm1k, Ppm1l, Ppm1m, Ppme1, Ppox, Ppp1ca, Ppp1cb, Ppp1cc, Ppp1r10, Ppp1r11, Ppp1r12a, Ppp1r12b, Ppp1r12c, Ppp1r13b, Ppp1r13l, Ppp1r14a, Ppp1r15a, Ppp1r15b, Ppp1r16a, Ppp1r16b, Ppp1r18, Ppp1r1b, Ppp1r2, Ppp1r21,
Ppp1r35, Ppp1r37, Ppp1r3c, Ppp1r3e, Ppp1r3f, Ppp1r7, Ppp1r8, Ppp1r9b, Ppp2ca, Ppp2cb, Ppp2r1b, Ppp2r2a, Ppp2r2d, Ppp2r3a, Ppp2r3c, Ppp2r3d, Ppp2r5a, Ppp2r5b, Ppp2r5c, Ppp2r5d, Ppp3ca, Ppp3cb, Ppp3cc, Ppp3r1, Ppp4c,
Ppp4r1, Ppp4r2, Ppp4r3b, Ppp5c, Ppp6c, Ppp6r1, Ppp6r3, Pprc1, Ppt1, Ppt2, Pptc7, Ppwd1, Pqbp1, Pradc1, Praf2, Pramel12, Prc1, Prcc, Prcp, Prdm1, Prdm10, Prdm11, Prdm15, Prdm2, Prdm4,
Prdm9, Prdx1, Prdx2, Prdx3, Prdx4, Prdx5, Prdx6, Preb, Prelid1, Prelid2, Prelid3a, Prelid3b, Prep, Prepl, Prex1, Prf1, Prg3, Prickle1, Prickle4, Prim1, Prim2, Prkaa1, Prkaa2, Prkab1, Prkab2,
Prkaca, Prkacb, Prkag1, Prkag2, Prkar1a, Prkar1b, Prkar2b, Prkca, Prkcb, Prkcd, Prkce, Prkch, Prkci, Prkcsh, Prkcz, Prkd2, Prkd3, Prkdc, Prkra, Prkrip1, Prkx, Prl8a9, Prmt2, Prmt3, Prmt5,
Prmt6, Prmt7, Prmt9, Prn, Prnd, Prnp, Prodh, Prodh2, Prorp, Prorsd1, Proser1, Prpf18, Prpf19, Prpf3, Prpf31, Prpf38a, Prpf38b, Prpf39, Prpf4, Prpf40a, Prpf40b, Prpf6, Prpf8, Prps1, Prps2,
Prpsap1, Prr11, Prr12, Prr13, Prr14, Prr14l, Prr3, Prr7, Prrc1, Prrc2a, Prrc2b, Prrc2c, Prrg1, Prrg2, Prrt1, Prrt2, Prss16, Prss36, Prss43, Prss55, Prtn3, Prx, Prxl2a, Prxl2c, Psap,
Psat1, Psd, Psd4, Psen1, Psen2, Psip1, Pskh1, Psma1, Psma2, Psma3, Psma4, Psma6, Psma7, Psmb1, Psmb2, Psmb3, Psmb4, Psmb5, Psmb6, Psmb7, Psmb8, Psmc1, Psmc2, Psmc3, Psmc3ip,
Psmc4, Psmc5, Psmc6, Psmd1, Psmd10, Psmd11, Psmd12, Psmd13, Psmd14, Psmd2, Psmd3, Psmd4, Psmd5, Psmd6, Psmd7, Psmd8, Psmd9, Psme1, Psme2, Psme3, Psme3ip1, Psme4, Psmf1, Psmg1, Psmg2,
Psmg3, Psmg4, Pspc1, Psph, Pstk, Pstpip1, Ptbp1, Ptbp3, Ptcd1, Ptcd2, Ptcd3, Ptch1, Ptdss1, Ptdss2, Pten, Ptger2, Ptges2, Ptges3, Ptges3l, Ptgfrn, Ptgr2, Ptgr3, Ptgs2, Ptk2, Ptk2b,
Ptma, Ptov1, Ptp4a1, Ptp4a2, Ptp4a3, Ptpa, Ptpdc1, Ptpn1, Ptpn11, Ptpn12, Ptpn13, Ptpn18, Ptpn2, Ptpn21, Ptpn22, Ptpn23, Ptpn3, Ptpn4, Ptpn6, Ptpn7, Ptpra, Ptprc, Ptprcap, Ptprf, Ptprg,
Ptprj, Ptprm, Ptprs, Ptpru, Ptrh1, Ptrh2, Ptrhd1, Pts, Pttg1, Pttg1ip, Puf60, Pum1, Pum2, Pum3, Pura, Purb, Purg, Pus1, Pus10, Pus3, Pus7, Pus7l, Pusl1, Pvr, Pwp2,
Pwwp2a, Pwwp2b, Pwwp3a, Pxdc1, Pxk, Pxmp4, Pxn, Pxylp1, Pycard, Pycr1, Pycr2, Pygb, Pygl, Pygo2, Pym1, Pyroxd1, Qars1, Qdpr, Qki, Qng1, Qpctl, Qrfp, Qrich1, Qrsl1, Qser1,
Qsox1, Qtgal, Qtman, Qtrt1, Qtrt2, R3hcc1, R3hcc1l, R3hdm1, R3hdm2, R3hdm4, Rab10, Rab11a, Rab11b, Rab11fip1, Rab11fip2, Rab11fip3, Rab11fip4, Rab11fip5, Rab12, Rab13, Rab14, Rab15, Rab18, Rab1a, Rab1b,
Rab21, Rab22a, Rab23, Rab24, Rab25, Rab27a, Rab28, Rab29, Rab2a, Rab2b, Rab30, Rab33b, Rab35, Rab36, Rab37, Rab39a, Rab3a, Rab3d, Rab3gap1, Rab3gap2, Rab3il1, Rab3ip, Rab40c, Rab43, Rab4a
